Transcription factor: ZNF487 (zinc finger protein 487)
Species: Homo sapiens
Database: ChEA3 tissue library, brain
Content: genes co-expressed with the factor in samples of this tissue

Co-expressed genes (300):
GAPDHP57 CLDN25 FEM1AP4 CNGA2 FRG2LP RP11-608O8.2 TTC3P1 RDH16 RP11-20I6.1 TCF23 RP11-749H20.3 CTC-559E9.13 AMMECR1 ARHGAP15 LINC02898 CFAP69 SLC30A2 PARP15 RNF146 GALR1 CYSLTR2 HTN1 IGFL4 ATP6V1G1P2 BEST2
ANKLE1 EFCAB3 AKR1B15 EIF4E SPATA6L SLC22A25 ZC3H11D ZNF589 ACSM2B ZC2HC1A DYNAP CTCFL RP11-153M7.3 MRPL37P1 TMEM236 DELEC1 RP11-455G16.1 C3orf49 SLFN12L KLRD1 HSD17B2 MS4A3 C4BPB GADL1 PDE6A
SETP17 TECRL ATP10B TPH2 TIGD1 OLA1P3 KIR3DX1 ARF4P3 ALPK1 CTD-2554C21.2 ZNF471 APLF TRAPPC3L RP11-645C24.4 TMEM212 TCAF2 KCNE4 CTD-2571E19.3 SLC5A1 HTN3 ANKRD10 KYNU REXO1L1P POTEC NXNL2
ACSM2A CYSLTR1 XAF1 EPPIN SYNPO2 RP11-579D7.8 LDHAL6CP NIBAN3 CCDC38 ABCA9 MCTP2 SPTLC3 UGT2A1 INSL6 MYLK3 AMD1P4 CDH26 ZNF969P FOXL2NB PRRG4 AP002962.1 HCAR1 LCLAT1 CCDC15 CCDC125
PTPN7 PCDHA4 ADGRE2 ZNF286A RP11-307A17.2 ADGB RP11-490K7.4 IKZF3 APELA HTRA4 PRKD3 TOGARAM2 TMEM182 SHISA9 RASEF ORC4 FBXO48 FRK RPSAP38 C2orf81 SLC14A2 CLLU1 CTD-2206N4.4 TBC1D32 RP11-536C10.3
ARRDC3 RP1-76C18.1 ASTN2 DPYSL2 ASB3 PABPC1P11 CPN2 CCDC122 ZSCAN30 LRRC74B CYP4F11 ERVW-1 RP11-568K15.1 ZNF460 DUOX2 FAM228B LECT2 DAAM1 CABP4 DGKA F2RL3 ACOT11 SEC14L6 TNFRSF9 GPLD1
CSNK1A1 AL023806.1 POU5F2 ANKRD44 CLN5 PKD1L2 AC008072.1 WDPCP HMSD OPHN1 EFCAB5 PRDM14 COLEC11 RPAP2 FBXO15 RP11-286N22.8 PINLYP ALG11 C1orf56 RP11-484L7.2 RGPD5 ZMYM1 WTIP MYOM3 ZNF286B
CATSPERB SCART1 PXMP4 PUS7L XCR1 ASB4 CHD9 SYNJ2BP KCNK6 SERPINA10 SPN LRRC37A2 RP11-386I23.1 SRSF6 NCKAP1L KCNE1 PTBP2 GGT6 SLIRP-OT1 PDCD6IPP2 RP11-333E13.4 CA5B APOL4 EYS XKR5
TEX35 GTF2IP7 DNAJB7 TMC2 SACK1F FCRL5 RBM4B CYP4F8 RP5-1000K24.2 CYB5R5 CAPS2 NDE1P2 HELB ESR2 RP11-460G11.2 SMG1P4 ABCC9 PCDHGA8 ADH4 RP4-635E18.9 PHIP DRC3 CASP14 MORC4 EFHC1
FYB2 G6PC1 TOB1 FSIP2 RP11-12A20.7 FAM241A RP11-58E21.1 GBP4 TUBGCP4 ANKRD36BP2 UEVLD CASP2 RNF125 AEBP2 HTR3B NPAP1 IL15 TMEM154 RP11-157L3.11 GLIPR1L2 MCOLN2 FMO5 GABPB2 CCL28 MPV17L
WHAMMP3 MIPOL1 TXNDC2 SLC23A3 OPRM1 ATP8B3 RP11-646I6.3 IYD SFT2D2 TNRC6B POLN CFAP107 WTAP IQCF3 ZNF774 CCDC200 KIAA2012 FER1L5 GCSAML FGD2 ETNK1 FAM117B MAP1B RP11-203I2.2 ARID2
A1CF GSTO2 IAH1 LYL1 RP11-10O17.1 BSND PGGT1B KIF6 NDUFV2P1 RP11-169L17.3 DOCK8-AS1 COPS3 MZB1 AK9 USHBP1 UGGT2 ALG10B ADGRF1 ZNF69 CTC-281F24.3 AL365202.1 CA5A SLC35D4 FABP2 ZNF665
